Organism: Mus musculus
Source: miEAA, miRTarBase mature

microRNAs (4):
- mmu-miR-412-3p
- mmu-miR-3473c
- mmu-miR-1983
- mmu-miR-1894-5p

microRNA set: Mafk
